GO term: C-X-C chemokine binding
Species: Gallus gallus
Database: Gene Ontology annotations
Description: Binding to a C-X-C chemokine; C-X-C chemokines have a single amino acid between the first two cysteines of the characteristic four cysteine motif.
Identifier: GO:0019958
Parent terms: is a chemokine binding
Aspect: molecular function
Evidence codes: IEA electronic annotation

Genes annotated directly (2):
- GPR182 (G protein-coupled receptor 182): enables, IEA
- ACKR3 (atypical chemokine receptor 3): enables, IEA
